# regulation of miRNA metabolic process

Organism: Mus musculus
Source: Gene Ontology annotations
Aspect: biological process
Evidence codes: IDA direct assay; IEA electronic annotation; IMP mutant phenotype

Any process that modulates the frequency, rate or extent of miRNA metabolic process.

Genes annotated directly (7):
- Dicer1 (dicer 1, ribonuclease type III): acts upstream of or within, IMP PMID:17613256; IMP PMID:18184563; IMP PMID:21098571; IMP PMID:22053081; 2 more
- Drosha (drosha, ribonuclease type III): acts upstream of or within, IMP PMID:22053081
- Khsrp (KH-type splicing regulatory protein): acts upstream of or within, IDA PMID:22844247
- Mir3960 (microRNA 3960): acts upstream of or within, IDA (has input Mir3960) PMID:21324897
- Mir744 (microRNA 744): acts upstream of or within, IDA PMID:22053081
- Rc3h1 (RING CCCH (C3H) domains 1): involved in, IMP PMID:25697406; IMP PMID:31636267; IEA
- Rc3h2 (ring finger and CCCH-type zinc finger domains 2): involved in, IMP PMID:25697406; IEA

Further genes annotated to more specific terms (87):
Agt, Apln, App, Ar, Atoh8, Bmp2, Bmp4, Bmpr1a, Ctcf, Egfr, Egr1, Ep300, Esr1, Ets1, Fos, Fosl1, Foxo3, Gata2, Gata3, Gata4, Gata6, Gnl3, Hdac2, Hdac4, Hif1a,
Hras, Il10, Il6, Jun, Klf4, Lin28b, Mrtfa, Mrtfb, Myb, Myc, Myocd, Ncor1, Ncor2, Nfatc3, Nfatc4, Nfib, Nfkb1, Ngfr, Notch2, Notch3, Nr1h2, Nr2f1, Nr3c1, Olr1, Pax6,
Pdgfb, Pnpt1, Pou2f1, Ppara, Ppard, Pparg, Prl, Ptger3, Qki, Rara, Rela, Rest, Smad1, Smad3, Smad4, Smad6, Smarca4, Sox9, Spi1, Srebf1, Srebf2, Srf, Stat3, Tead1, Tent2,
Tert, Tgfb1, Tgfb2, Tgfbr1, Tnf, Trp53, Twist1, Wt1, Yy1, Zc3h12a, Zfp512b, Zswim8

Identifier: GO:2000628
Synonyms: regulation of microRNA metabolic process
Parent terms: is a regulation of RNA metabolic process
Regulates: regulates miRNA metabolic process
Child terms with annotated genes: regulation of miRNA transcription (78); regulation of miRNA catabolic process (6); negative regulation of miRNA metabolic process (32); positive regulation of miRNA metabolic process (65)
